Organism: Sus scrofa
Source: Gene Ontology annotations
Aspect: biological process
Evidence codes: IBA biological aspect of ancestor

Genes annotated directly: involved in, IBA (4):
- A0A287B0N5
- DKC1 (dyskerin pseudouridine synthase 1)
- NHP2 (NHP2 ribonucleoprotein)
- NOP10 (NOP10 ribonucleoprotein)

GO term: snRNA pseudouridine synthesis
The intramolecular conversion of uridine to pseudouridine in an snRNA molecule.
Identifier: GO:0031120
Parent terms: is a pseudouridine synthesis; is a snRNA modification
